Organism: Danio rerio
Source: ZFIN single-gene phenotypes, by affected structure or process
Aspect: molecular function

Genes whose perturbation gives this phenotype (1):
- slc30a1a (solute carrier family 30 member 1a): (increased efficacy) slc30a1a<sa17/sa17> (TL) ZDB-PUB-200403-148; (increased efficacy) WT + MO1-slc30a1a + MO4-tp53 ZDB-PUB-200403-148

Phenotype: zinc ion sequestering activity
Binding to a zinc ion to prevent it from interacting with other partners or to inhibit its localization to the area of the cell or complex where it is active.
Identifier: GO:0140486
Parent terms: is a metal ion sequestering activity
